periodontitis
Danio rerio, Alliance of Genome Resources disease annotations

A periodontal disease characterized by progressive destruction of the tooth-supporting apparatus including clinical attachment loss, alveolar bone loss, periodontal pocketing, and gingival bleeding, that is associated with inflammation and dysbiotic plaque biofilms.

Identifier: DOID:824
Synonyms: chronic pericementitis; pericementitis
Parent terms: is a bacterial infectious disease; is a periodontal disease
Child terms with annotated genes: Ehlers-Danlos syndrome periodontal type 1 (1); Ehlers-Danlos syndrome periodontal type 2 (2); aggressive periodontitis (27); periapical periodontitis (11)
Evidence codes: IEA electronic annotation

Associated genes (61):
- adrb1 (adrenoceptor beta 1): implicated via orthology, IEA based on ADRB1 (Hsa), Adrb1 (Rno)
- appa (amyloid beta precursor protein a): marker via orthology, IEA based on APP (Hsa)
- appb (amyloid beta precursor protein b): marker via orthology, IEA based on APP (Hsa)
- brinp3a.1 (BMP/retinoic acid inducible neural specific 3a, tandem duplicate 1): implicated via orthology, IEA based on BRINP3 (Hsa)
- brinp3a.2 (BMP/retinoic acid inducible neural specific 3a, tandem duplicate 2): implicated via orthology, IEA based on BRINP3 (Hsa)
- brinp3b (BMP/retinoic acid inducible neural specific 3b): implicated via orthology, IEA based on BRINP3 (Hsa)
- ccl35.2 (chemokine (C-C motif) ligand 35, duplicate 2): marker via orthology, IEA based on Ccl2 (Rno)
- ccl38.1 (chemokine (C-C motif) ligand 38, duplicate 1): marker via orthology, IEA based on CCL2 (Hsa), Ccl2 (Rno); IEA based on CCL7 (Hsa)
- ccl38.6 (chemokine (C-C motif) ligand 38, duplicate 6): marker via orthology, IEA based on CCL7 (Hsa); IEA based on CCL2 (Hsa), Ccl2 (Rno)
- ccr11.1 (chemokine (C-C motif) receptor 11.1): marker via orthology, IEA based on CCR2 (Hsa)
- ccr2 (C-C motif chemokine receptor 2): marker via orthology, IEA based on CCR2 (Hsa)
- cd40lg (CD40 ligand): marker via orthology, IEA based on CD40LG (Hsa)
- cldn1 (claudin 1): marker via orthology, IEA based on Cldn1 (Rno)
- cxcl12a (C-X-C motif chemokine ligand 12a): marker via orthology, IEA based on CXCL12 (Hsa)
- cxcl12b (C-X-C motif chemokine ligand 12b): marker via orthology, IEA based on CXCL12 (Hsa)
- cxcr4a (C-X-C motif chemokine receptor 4a): marker via orthology, IEA based on CXCR4 (Hsa)
- cxcr4b (C-X-C motif chemokine receptor 4b): marker via orthology, IEA based on CXCR4 (Hsa)
- cyp1a (cytochrome P450, family 1, subfamily A): implicated via orthology, IEA based on CYP1A1 (Hsa)
- dab2ipa (DAB2 interacting protein a): implicated via orthology, IEA based on DAB2IP (Hsa)
- dab2ipb (DAB2 interacting protein b): implicated via orthology, IEA based on DAB2IP (Hsa)
- dsc2l (desmocollin 2 like): marker via orthology, IEA based on DSC1 (Hsa)
- dsg2.1 (desmoglein 2, tandem duplicate 1): marker via orthology, IEA based on DSG1 (Hsa)
- dsg2l (desmoglein 2 like): marker via orthology, IEA based on DSG1 (Hsa)
- esr1 (estrogen receptor 1): implicated via orthology, IEA based on ESR1 (Hsa)
- fmoda (fibromodulin a): marker via orthology, IEA based on FMOD (Hsa)
- fmodb (fibromodulin b): marker via orthology, IEA based on FMOD (Hsa)
- gstm.1 (glutathione S-transferase mu, tandem duplicate 1): implicated via orthology, IEA based on GSTM1 (Hsa)
- gstm.2 (glutathione S-transferase mu tandem duplicate 2): implicated via orthology, IEA based on GSTM1 (Hsa)
- hmgb1a (high mobility group box 1a): marker via orthology, IEA based on Hmgb1 (Rno)
- hmgb1b (high mobility group box 1b): marker via orthology, IEA based on Hmgb1 (Rno)
- ifngr1l (interferon gamma receptor 1-like): marker via orthology, IEA based on IFNGR1 (Hsa)
- il10 (interleukin 10): marker via orthology, IEA based on Il10 (Rno) | implicated via orthology, IEA based on IL10 (Hsa)
- il1b (interleukin 1, beta): marker via orthology, IEA based on IL1B (Hsa), Il1b (Rno)
- il1fma (interleukin-1 family member A): implicated via orthology, IEA based on IL1RN (Hsa) | marker via orthology, IEA based on IL1RN (Hsa)
- il1rl1 (interleukin 1 receptor-like 1): marker via orthology, IEA based on IL1RL1 (Hsa)
- il6 (interleukin 6 (interferon, beta 2)): implicated via orthology, IEA based on IL6 (Hsa)
- itgb2 (integrin subunit beta 2): marker via orthology, IEA based on ITGB2 (Hsa)
- kcnk1a (potassium two pore domain channel subfamily K member 1a): implicated via orthology, IEA based on KCNK1 (Hsa)
- kcnk1b (potassium two pore domain channel subfamily K member 1b): implicated via orthology, IEA based on KCNK1 (Hsa)
- met (MET proto-oncogene, receptor tyrosine kinase): marker via orthology, IEA based on Met (Rno)
- mmp13b (matrix metallopeptidase 13b): marker via orthology, IEA based on Mmp13 (Rno)
- mmp2 (matrix metallopeptidase 2): marker via orthology, IEA based on MMP2 (Hsa), Mmp2 (Rno) | implicated via orthology, IEA based on Mmp2 (Rno)
- mmp30 (matrix metallopeptidase 30): marker via orthology, IEA based on Mmp3 (Rno)
- mmp9 (matrix metallopeptidase 9): implicated via orthology, IEA based on Mmp9 (Rno)
- nampt4.1 (nicotinamide phosphoribosyltransferase 4, tandem duplicate 1): marker via orthology, IEA based on Nampt (Rno)
- nes (nestin): marker via orthology, IEA based on NES (Hsa)
- postna (periostin, osteoblast specific factor a): marker via orthology, IEA based on Postn (Rno)
- pparaa (peroxisome proliferator-activated receptor alpha a): implicated via orthology, IEA based on Ppara (Rno)
- pparab (peroxisome proliferator-activated receptor alpha b): implicated via orthology, IEA based on Ppara (Rno)
- rac2 (Rac family small GTPase 2): marker via orthology, IEA based on RAC2 (Hsa)
- ripk3 (receptor-interacting serine-threonine kinase 3): marker via orthology, IEA based on RIPK3 (Hsa)
- si:ch211-241b2.5 (si:ch211-241b2.5): marker via orthology, IEA based on Cd274 (Rno)
- tlr2 (toll-like receptor 2): marker via orthology, IEA based on TLR2 (Hsa)
- tlr3 (toll-like receptor 3): marker via orthology, IEA based on TLR3 (Hsa)
- tlr4ba (toll-like receptor 4b, duplicate a): marker via orthology, IEA based on TLR4 (Hsa)
- tlr9 (toll-like receptor 9): marker via orthology, IEA based on TLR9 (Hsa)
- tnfa (tumor necrosis factor a (TNF superfamily, member 2)): marker via orthology, IEA based on Tnf (Rno)
- vcam1b (vascular cell adhesion molecule 1b): marker via orthology, IEA based on Vcam1 (Rno)
- vdra (vitamin D receptor a): implicated via orthology, IEA based on VDR (Hsa)
- vdrb (vitamin D receptor b): implicated via orthology, IEA based on VDR (Hsa)
- vipb (vasoactive intestinal peptide b): implicated via orthology, IEA based on Vip (Rno)

Further genes annotated to more specific terms (24):
gstt1b crp5 crp4 tbx21 crp7 ctsc c1s.1 il17a/f3 ppiab crp3 col1a1a gstt1a ciita il17a/f2 col1a1b c1r si:cabz01093077.1 ppifa apcs postnb ppiaa c1s.2 crp6 il17a/f1
